# monocyte homeostasis

Organism: Gallus gallus
Source: Gene Ontology annotations
Aspect: biological process
Evidence codes: IEA electronic annotation

The process of regulating the proliferation and elimination of monocytes such that the total number of monocytes within a whole or part of an organism is stable over time in the absence of an outside stimulus.

Genes annotated directly (1):
- SH2B3 (SH2B adaptor protein 3): involved in, IEA

Identifier: GO:0035702
Parent terms: is a leukocyte homeostasis; is a myeloid cell homeostasis
